abnormal locomotor activation
Mus musculus, Mouse Genome Informatics, Mammalian Phenotype annotations of single-gene genotypes

altered ability or desire of an animal to initiate locomotor activity

Identifier: MP:0003313
Parent terms: is a abnormal locomotor behavior
Child terms with annotated genes: akinesia (20)

Genes whose perturbation gives this phenotype (97):
- Camk4 (calcium/calmodulin-dependent protein kinase IV): Camk4<tm1Tch>/Camk4<tm1Tch> PMID:10964952
- Cacnb4 (calcium channel, voltage-dependent, beta 4 subunit): Cacnb4<lh>/Cacnb4<lh>
- Septin8 (septin 8): Septin8<tm1a(EUCOMM)Wtsi>/Septin8<tm1a(EUCOMM)Wtsi>
- Rgsc1770: Rgsc1770/Rgsc1770<+>
- Oprk1 (opioid receptor, kappa 1): Oprk1<tm1Jep>/Oprk1<tm1Jep> PMID:26377476
- Lepr (leptin receptor): Lepr<tm3.1Yli>/Lepr<tm3.1Yli> PMID:20086094
- Atp2a2 (ATPase, Ca++ transporting, cardiac muscle, slow twitch 2): Atp2a2<tm1Fwuy>/Atp2a2<tm1Fwuy> PMID:11679415
- Glb1 (galactosidase, beta 1): Glb1<tm1Jmat>/Glb1<tm1Jmat> PMID:9337086
- Cln3 (CLN3 lysosomal/endosomal transmembrane protein, battenin): Cln3<tm1Blda>/Cln3<tm1Blda> PMID:17855597
- Lcmt1 (leucine carboxyl methyltransferase 1): Lcmt1<em1(IMPC)Rbrc>/Lcmt1<+>
- Grm5 (glutamate receptor, metabotropic 5): Grm5<tm1Rod>/Grm5<tm1Rod> PMID:16280580
- Spr (sepiapterin reductase): Spr<tm1Spo>/Spr<tm1Spo> PMID:16532389
- Cyp19a1 (cytochrome P450, family 19, subfamily a, polypeptide 1): Cyp19a1<tm1Esi>/Cyp19a1<tm1Esi> PMID:16566897
- Cp (ceruloplasmin): Cp<tm1Yos>/Cp<tm1Yos> PMID:18804145
- Nipsnap1 (nipsnap homolog 1): Nipsnap1<tm1a(EUCOMM)Wtsi>/Nipsnap1<tm1a(EUCOMM)Wtsi>
- Kcnj6 (potassium inwardly-rectifying channel, subfamily J, member 6): Kcnj6<wv>/Kcnj6<wv> PMID:7062116
- App (amyloid beta precursor protein): App<tm1Dbo>/App<tm1Dbo> PMID:7758106; App<tm1Cwe>/App<tm1Cwe> PMID:17634375
- Ddc (dopa decarboxylase): Ddc<tm1.1Nwlh>/Ddc<tm1.1Nwlh> PMID:23275025
- Ino80e (INO80 complex subunit E): Ino80e<tm1a(EUCOMM)Wtsi>/Ino80e<+>
- Enho (energy homeostasis associated): Enho<tm1Cmwo>/Enho<tm1Cmwo> PMID:25074942
- Kcnj11 (potassium inwardly rectifying channel, subfamily J, member 11): Kcnj11<tm1Sse>/Kcnj11<tm1Sse> PMID:20074528; Kcnj11<tm1Sse>/Kcnj11<tm1Sse> PMID:16530794
- Gpr37l1 (G protein-coupled receptor 37-like 1): Gpr37l1<tm1.2Gtva>/Gpr37l1<tm1.2Gtva> PMID:24062445
- Mc4r (melanocortin 4 receptor): Mc4r<tm1Dhu>/Mc4r<tm1Dhu> PMID:15596147
- Khdrbs2 (KH domain containing, RNA binding, signal transduction associated 2): Khdrbs2<Tg(LRRK2*R1441G)135Cjli>/Khdrbs2<+> PMID:19503083; Khdrbs2<Tg(LRRK2*R1441G)135Cjli>/Khdrbs2<+> PMID:23936174
- Dst (dystonin): Dst<dt-23Rbrc>/Dst<dt-23Rbrc> PMID:27693510
- Snca (synuclein, alpha): Snca<tm1Rosl>/Snca<tm1Rosl> PMID:10707987; Snca<tm1.1Koks>/Snca<+> PMID:18622040
- Epha4 (Eph receptor A4): Epha4<tm1Byd>/Epha4<tm1Byd> PMID:9789074
- Atp1a1 (ATPase, Na+/K+ transporting, alpha 1 polypeptide): Atp1a1<tm1Ling>/Atp1a1<+> PMID:17234593
- Hnf4g (hepatocyte nuclear factor 4, gamma): Hnf4g<tm1Dgen>/Hnf4g<tm1Dgen> PMID:16945327
- Htt (huntingtin): Htt<tm1Mfc>/Htt<tm1Mfc> PMID:17239451
- Gria3 (glutamate receptor, ionotropic, AMPA3 (alpha 3)): Gria3<tm1.1Rsp>/Y PMID:16436610
- Fgf14 (fibroblast growth factor 14): Fgf14<tm1Dor>/Fgf14<tm1Dor> PMID:12123606
- Ahi1 (Abelson helper integration site 1): Ahi1<tm1.1Xjl>/Ahi1<tm1.1Xjl> PMID:23658157
- Adra1d (adrenergic receptor, alpha 1d): Adra1d<tm1Jabl>/Adra1d<tm1Jabl> PMID:12874602
- Gan (giant axonal neuropathy): Gan<tm1Yany>/Gan<tm1Yany> PMID:16565160
- Hmbs (hydroxymethylbilane synthase): Hmbs<tm2Uam>/Hmbs<tm3Uam> PMID:8563760
- Prkn (parkin RBR E3 ubiquitin protein ligase): Prkn<tm1Roo>/Prkn<tm1Roo> PMID:17623040
- Slc6a3 (solute carrier family 6 (neurotransmitter transporter, dopamine), member 3): Slc6a3<tm1Hhg>/Slc6a3<tm1Hhg> PMID:16754872
- Grid2 (glutamate receptor, ionotropic, delta 2): Grid2<tm1Mim>/Grid2<tm1Mim> PMID:7736576; Grid2<ho-8J>/Grid2<ho-8J>; Grid2<ho>/Grid2<ho>
- Limk2 (LIM domain kinase 2): Limk2<tm1a(EUCOMM)Wtsi>/Limk2<+>
- Fosb (Fos B proto-oncogene, AP-1 transcription factor subunit): Fosb<tm1.1Yun>/Fosb<tm1.1Yun> PMID:21679928; Fosb<tm1.1Yun>/Fosb<+> PMID:21679928; Fosb<tm2.1Yun>/Fosb<tm2.1Yun> PMID:21679928; 1 more
- Gbx1 (gastrulation brain homeobox 1): Gbx1<tm1Mrh>/Gbx1<tm1Mrh> PMID:24010020
- Gars1 (glycyl-tRNA synthetase 1): Gars1<C201R>/Gars1<C201R> PMID:19470612
- Tlr2 (toll-like receptor 2): Tlr2<tm1Aki>/Tlr2<tm1Aki> PMID:28769782
- Eml1 (echinoderm microtubule associated protein like 1): Eml1<heco>/Eml1<heco> PMID:18562329
- Adora2a (adenosine A2a receptor): Adora2a<tm1Map>/Adora2a<tm1Map> PMID:9262401; Adora2a<tm1Jfc>/Adora2a<tm1Jfc> PMID:16280580
- Fa2h (fatty acid 2-hydroxylase): Fa2h<tm1Meck>/Fa2h<tm1Meck> PMID:18815260
- Cfl2 (cofilin 2, muscle): Cfl2<tm1.1Itl>/Cfl2<tm1.1Itl> PMID:22343409
- Fmr1 (fragile X messenger ribonucleoprotein 1): Fmr1<tm1Cgr>/Y PMID:21364941
- Ugt1a2 (UDP glucuronosyltransferase 1 family, polypeptide A2): Ugt1<tm1.1Afmu>/Ugt1<tm1.1Afmu> PMID:22094718
- Tnr (tenascin R): Tnr<em1(IMPC)Rbrc>/Tnr<em1(IMPC)Rbrc>
- Dlx2 (distal-less homeobox 2): Dlx2<tm1Jlr>/Dlx2<tm1Jlr> PMID:7590232; Dlx2<tm1Fsh>/Dlx2<tm1Fsh> PMID:12902388
- Tpp1 (tripeptidyl peptidase I): Tpp1<tm1Dgen>/Tpp1<tm1Dgen>
- En2 (engrailed 2): En2<tm1Alj>/En2<tm1Alj> PMID:8652061
- Hcrt (hypocretin): Hcrt<tm1Ywa>/Hcrt<tm1Ywa> PMID:10481909
- Chrna4 (cholinergic receptor, nicotinic, alpha polypeptide 4): Chrna4<tm1Dra>/Chrna4<tm1Dra> PMID:10964949
- Pcsk1n (proprotein convertase subtilisin/kexin type 1 inhibitor): Pcsk1n<tm1Jep>/Pcsk1n<tm1Jep> PMID:20367757
- Mc3r (melanocortin 3 receptor): Mc3r<tm1Butl>/Mc3r<tm1Butl> PMID:21984834
- Shank3 (SH3 and multiple ankyrin repeat domains 3): Shank3<tm2.1Bux>/Shank3<tm2.1Bux> PMID:30302388
- Eif2b5 (eukaryotic translation initiation factor 2B, subunit 5 epsilon): Eif2b5<tm1.1Vdk>/Eif2b5<tm1.1Vdk> PMID:26974157
- Elmod1 (ELMO/CED-12 domain containing 1): Elmod1<tm1a(EUCOMM)Hmgu>/Elmod1<tm1a(EUCOMM)Hmgu>
- Lrrc7 (leucine rich repeat containing 7): Lrrc7<tm1.1Mabk>/Lrrc7<tm1.1Mabk> PMID:22072671
- Cap2 (cyclase associated actin cytoskeleton regulatory protein 2): Cap2<tm1a(EUCOMM)Wtsi>/Cap2<+>
- Ucn2 (urocortin 2): Ucn2<tm1Pbl>/Ucn2<tm1Pbl> PMID:16707802
- nr (nervous): nr/nr
- Gabra1 (gamma-aminobutyric acid type A receptor subunit alpha 1): Gabra1<tm2Geh>/Gabra1<tm2Geh> PMID:15660664; Gabra1<tm2.1Geh>/Gabra1<+> PMID:15660664
- Myh6 (myosin, heavy polypeptide 6, cardiac muscle, alpha): Myh6<tm1Jse>/Myh6<+> PMID:8614836
- Nlgn3 (neuroligin 3): Nlgn3<em1(IMPC)Rbrc>/Y
- Mindy1 (MINDY lysine 48 deubiquitinase 1): Mindy1<tm1a(EUCOMM)Wtsi>/Mindy1<tm1a(EUCOMM)Wtsi>
- Itpr3 (inositol 1,4,5-triphosphate receptor 3): Itpr3<tf>/Itpr3<tf> PMID:17559418
- Ncf1 (neutrophil cytosolic factor 1): Ncf1<tm1Shl>/Ncf1<tm1Shl> PMID:16847341
- Spata13 (spermatogenesis associated 13): Spata13<em1(IMPC)H>/Spata13<em1(IMPC)H> PMID:31020388
- Dusp1 (dual specificity phosphatase 1): Dusp1<tm1Brv>/Dusp1<tm1Brv> PMID:16814733
- Afg3l2 (AFG3-like AAA ATPase 2): Afg3l2<Emv66>/Afg3l2<+> PMID:19625515
- Bace1 (beta-site APP cleaving enzyme 1): Bace1<tm1Pcw>/Bace1<tm1Pcw> PMID:16354928
- Hprt1 (hypoxanthine phosphoribosyltransferase 1): Hprt1<b-m2>/Y PMID:3221240
- Drd3 (dopamine receptor D3): Drd3<tm1Dac>/Drd3<+> PMID:11864730
- Ptger1 (prostaglandin E receptor 1 (subtype EP1)): Ptger1<tm1Sna>/Ptger1<tm1Sna> PMID:16247016
- Nr4a2 (nuclear receptor subfamily 4, group A, member 2): Nr4a2<tm1Omc>/Nr4a2<+> PMID:15589522
- Grhl3 (grainyhead like transcription factor 3): Grhl3<tm1a(EUCOMM)Wtsi>/Grhl3<+>
- Dlg3 (discs large MAGUK scaffold protein 3): Dlg3<tm1Grnt>/Y PMID:17344405
- Bdnf (brain derived neurotrophic factor): Bdnf<tm1Lfr>/Bdnf<tm1Lfr> PMID:8137432; Bdnf<tm1Par>/Bdnf<+> PMID:10611369
- Drd2 (dopamine receptor D2): Drd2<tm1Low>/Drd2<tm1Low> PMID:16280580; Drd2<tm1(IL2RA)Koba>/Drd2<+> PMID:14534241; Drd2<tm1Low>/Drd2<tm1Low> PMID:9547254; 1 more
- Nrcam (neuronal cell adhesion molecule): Nrcam<tm1Gmt>/Nrcam<tm1Gmt> PMID:19540269
- Slc17a6 (solute carrier family 17 (sodium-dependent inorganic phosphate cotransporter), member 6): Slc17a6<tm1Lex>/Slc17a6<+> PMID:17108179
- Sod1 (superoxide dismutase 1, soluble): Sod1<m1H>/Sod1<+> PMID:25468678
- Marveld1 (MARVEL (membrane-associating) domain containing 1): Marveld1<tm1.2Liy>/Marveld1<tm1.2Liy> PMID:30250269
- Mecp2 (methyl CpG binding protein 2): Mecp2<tm1.1Bird>/Y PMID:20633611
- Slc27a4 (solute carrier family 27 (fatty acid transporter), member 4): Slc27a4<tm1.1Wsr>/Slc27a4<tm1.1Wsr> PMID:12821645
- Park7 (Parkinson disease (autosomal recessive, early onset) 7): Park7<tm1Shn>/Park7<tm1Shn> PMID:17535435
- Hax1 (HCLS1 associated X-1): Hax1<tm1Jni>/Hax1<tm1Jni> PMID:18288109
- Abcd1 (ATP-binding cassette, sub-family D member 1): Abcd1<tm1Kds>/Y PMID:15489218
- Bmal1 (basic helix-loop-helix ARNT like 1): Bmal1<tm1Bra>/Bmal1<tm1Bra> PMID:11163178
- Hrh3 (histamine receptor H3): Hrh3<tm1Twl>/Hrh3<tm1Twl> PMID:12130692
- Htr1b (5-hydroxytryptamine (serotonin) receptor 1B): Htr1b<tm1Rhn>/Htr1b<tm1Rhn> PMID:12798274
- Drg2 (developmentally regulated GTP binding protein 2): Drg2<tm1a(EUCOMM)Wtsi>/Drg2<tm1a(EUCOMM)Wtsi>
- Vdr (vitamin D (1,25-dihydroxyvitamin D3) receptor): Vdr<tm1Ska>/Vdr<tm1Ska> PMID:15639181

Further genes annotated to more specific terms (16):
Adgrg6, Dok7, Gba1, Htra2, Inpp4a, Ins2, Lgi1, Map6, nmf63, Pgam5, Scn1a, Scn4a, Slc12a5, Slc12a6, Snap25, Vamp1
